# positive regulation of keratinocyte migration (GO:0051549)

Organism: Rattus norvegicus
Source: miEAA, GO Annotations indirect mature

microRNAs (5):
- rno-miR-290
- rno-miR-664-3p
- rno-miR-338-3p
- rno-miR-132-3p
- rno-miR-125a-5p
